covalent chromatin modification
Mus musculus, miEAA, miRPathDB GO Biological process mature

microRNAs (3):
mmu-miR-2861, mmu-miR-3078-5p, mmu-miR-3086-3p
